Disease: amyotrophic lateral sclerosis type 4
Species: Rattus norvegicus
Database: Alliance of Genome Resources disease annotations
Description: An amyotrophic lateral sclerosis with juvenile onset that has material basis in mutation in the SETX gene on chromosome 9.
Identifier: DOID:0060196
Synonyms: ALS 4; ALS4; amyotrophic lateral sclerosis 4; dHMN with upper motor neuron signs; distal hereditary motor neuronopathy with pyramidal features; distal hereditary motor neuropathy with pyramidal features
Parent terms: is a Juvenile Amyotrophic Lateral Sclerosis
Evidence codes: IEA electronic annotation

Associated genes (1):
- Setx (senataxin): implicated via orthology, IEA based on SEN1 (Sce), SETX (Hsa), Setx (Mmu)
